Organism: Rattus norvegicus
Source: Alliance of Genome Resources disease annotations
Evidence codes: IEA electronic annotation

Associated genes (1):
- Ddx3x (DEAD-box helicase 3, X-linked): implicated via orthology, IEA based on DDX3X (Hsa), Ddx3x (Mmu)

Disease: syndromic X-linked intellectual developmental disorder, Snijders Blok type
A syndromic X-linked intellectual disability characterized by mildly to severely impaired intellectual development with variable other features including brain abnormalities, microcephaly, hypotonia, movement disorder and/or spasticity, ventricular enlargement, hypoplasia, and behavioral problems that has material basis in heterozygous or hemizygous mutation in the DDX3X gene on Xp11. It occurs predominantly in females.
Identifier: DOID:0070777
Synonyms: DDX3X-RELATED CONDITION; DDX3X-RELATED DISORDERS; DDX3X-RELATED NEURODEVELOPMENTAL DISORDER; DDX3X-RELATED X-LINKED INTELLECTUAL DISABILITY; INTELLECTUAL DEVELOPMENTAL DISORDER, X-LINKED, SYNDROMIC, SNIJDERS BLOK TYPE; INTELLECTUAL DISABILITY, X-LINKED 102
Parent terms: is a syndromic X-linked intellectual disability
